Organism: Mus musculus
Source: PANTHER Pathway, Enrichment Map gene sets
Note: members projected from human orthologs

Genes (9):
Hsd17b3, Cyp19a1, Lipa, Soat2, Hsd17b2, Hsd17b6, Soat1, Hsd17b1, Hsd17b7

Pathway: Androgen estrogene progesterone biosynthesis
Identifier: P02727
